Gene list: increased circulating adrenaline level
Species: Mus musculus (genes given as human orthologs)
Database: Harmonizome dataset MPO Gene-Phenotype Associations
Description: greater than the normal concentration in the blood of a catecholamine hormone that stimulates the adrenergic receptors and that causes systemic vasoconstriction and gastrointestinal relaxation, stimulates the heart, and dilates bronchi and cerebral vessels (Mammalian Phenotype Ontology, MP_0005662)
Link: http://www.informatics.jax.org/searches/Phat.cgi?id=MP:0005662
Set type: phenotype
Association: gene-phenotype associations from phenotyping studies of knockout mice
Measurement: association by various assays depending on phenotype

Genes (7):
- RNLS (renalase, FAD dependent amine oxidase)
- VAV2 (vav guanine nucleotide exchange factor 2)
- SLC6A2 (solute carrier family 6 member 2)
- NPPA (natriuretic peptide A)
- CHGA (chromogranin A)
- VAV3 (vav guanine nucleotide exchange factor 3)
- FTO (FTO alpha-ketoglutarate dependent dioxygenase)
